Organism: Homo sapiens
Source: Harmonizome dataset COMPARTMENTS Text-mining Protein Localization Evidence Scores
Set type: cellular component
Association: protein-cellular component associations from automated text-mining of biomedical literature
Measurement: association by text-mining

Genes (77):
EIF4E, EIF4G1, EIF4B, EIF4EBP1, PABPC1, EIF4EBP2, NGDN, MKNK1, EIF4H, MTOR, EIF4A2, RPS6, EIF2S1, DDX19B, EIF4EBP3, PAIP2, EIF4G3, EIF4E3, EIF5, DDX24, PAIP1, EEF2, EIF1AY, EIF1AX, IFIT1B,
RPS6KB1, PAIP2B, EIF2S2, RBM38, EIF5B, CARHSP1, AKT1, EIF4A1, PDCD4, EIF4G2, EIF3E, DDIT4, INS, POLDIP3, SSB, IFIT5, EIF2B5, EIF4E1B, NCBP2, F11, DHX29, CCND1, IFIT1, EEF2K, EIF4A3,
DDX47, EIF2AK4, PRKACB, LGTN, TRIM22, MYC, SH2D3C, EIF2AK3, NALF2, CSN1S1, EIF6, RPTOR, EIF3CL, HSPA4, RPS6KA1, EIF3C, LSM14A, GEMIN5, CPEB1, IGF1, MRPL13, IFIT2, VEGFA, BMF, DDX6,
PRKCA, ABCE1

Gene list: eukaryotic translation initiation factor 4f complex
The eukaryotic translation initiation factor 4F complex is composed of eIF4E, eIF4A and eIF4G; it is involved in the recognition of the mRNA cap, ATP-dependent unwinding of the 5'-terminal secondary structure and recruitment of the mRNA to the ribosome. (Gene Ontology, GO_0016281)
